glucose catabolic process (GO:0006007)
Mus musculus, miEAA, GO Annotations indirect mature

microRNAs (4):
- mmu-miR-1929-5p
- mmu-miR-324-3p
- mmu-miR-377-3p
- mmu-miR-425-5p
